Phenotype: abnormal hindlimb
Species: Xenopus tropicalis
Database: Xenbase phenotype annotations
Description: Abnormality of hindlimb.
Identifier: XPO:0100846
Synonyms: abnormality of hindlimb

Genes whose perturbation gives this phenotype (1):
- tbx4 (T-box 4): CRISPR PMID:31761294
